muscle cell of abdominal 4 lateral longitudinal muscle 1
Drosophila melanogaster, FlyBase phenotype annotations (phenotypic class, or the anatomical structure affected)

Any muscle cell (FBbt:00005074) that is part of some abdominal 4 lateral longitudinal muscle 1 (FBbt:00058611).

Identifier: FBbt:00000800
Synonyms: A4 LL1 cell
Parent terms: is a muscle cell of A1-7 lateral longitudinal muscle 1; is a abdominal 4 longitudinal muscle cell; part of abdominal 4 lateral longitudinal muscle 1

Genes whose perturbation gives this phenotype (7):
- insc (inscuteable): insc<3> PMID:9347916
- mys (myospheroid): mys<11> PMID:8026331
- Egfr (Epidermal growth factor receptor): Egfr<f1> PMID:9570772
- rho (rhomboid): rho<5> PMID:2110920
- numb (numb): numb<1> PMID:9428422
- vn (vein): vn<L6> (precursor) PMID:10349622
- if (inflated): if<B4> PMID:8026331
